# X-linked dyserythropoietic anemia

Organism: Homo sapiens
Source: Rat Genome Database disease ontology annotations
Evidence codes: IAGP association of genotype and phenotype

An anemia characterized by early-onset anemia and bone marrow erythroid hypoplasia with variable neutropenia that has material basis in hemizygous splice-site mutation in the GATA1 gene on chromosome Xp11.23. This mutaion impairs expression of the long isoform of GATA1 but expression of a short form is seen.

Genes annotated directly (1):
- GATA1 (GATA binding protein 1): IAGP from OMIM; IAGP from ClinVar PMID:11809723; IAGP from ClinVar PMID:16783379; 1 more

Identifier: DOID:0112156
Synonyms: XLANP; X-linked anemia with/without neutropenia and/or platelet abnormalities; X-linked anemia with or without neutropenia and/or platelet abnormalities; X-linked dyserythropoietic anemia with abnormal platelets and neutropenia
Parent terms: is a X-linked recessive disease; is a neutropenia; is a blood platelet disease; is a anemia
